# thrombin-activated receptor activity

Organism: Canis lupus familiaris
Source: Gene Ontology annotations
Aspect: molecular function
Evidence codes: IBA biological aspect of ancestor; IEA electronic annotation

A G protein-coupled receptor activity that is activated by cleavage by thrombin, which exposes a tethered ligand corresponding to the new N-terminus, which binds to the receptor and activates it.

Genes annotated directly (1):
- F2R (coagulation factor II thrombin receptor): enables, IEA; IBA

Genes annotated directly: enables, IEA (4):
F2RL3, F2RL1, F2RL2, P2RY8

Identifier: GO:0015057
Synonyms: thrombin receptor activity; thrombin receptor activity, G-protein coupled
Parent terms: is a proteinase-activated receptor activity
